Human rhinovirus A100 1B
Homo sapiens, Enrichr library Virus-Host PPI P-HIPSTer 2020

Set type: human proteins that interact, or are predicted to interact, with a virus or viral protein
Resource: http://phipster.org/

Genes (25):
- APP (amyloid beta precursor protein)
- BAG3 (BAG cochaperone 3)
- BRCA1 (BRCA1 DNA repair associated)
- C4BPA (complement component 4 binding protein alpha)
- CD46 (CD46 molecule)
- CD55 (CD55 molecule (Cromer blood group))
- CSMD3 (CUB and Sushi multiple domains 3)
- CSNK2A1 (casein kinase 2 alpha 1)
- FN1 (fibronectin 1)
- GRB2 (growth factor receptor bound protein 2)
- ICAM1 (intercellular adhesion molecule 1)
- ITGA4 (integrin subunit alpha 4)
- NPM1 (nucleophosmin 1)
- SELP (selectin P)
- SFN (stratifin)
- SRC (SRC proto-oncogene, non-receptor tyrosine kinase)
- STAT1 (signal transducer and activator of transcription 1)
- STAT3 (signal transducer and activator of transcription 3)
- SVEP1 (sushi, von Willebrand factor type A, EGF and pentraxin domain containing 1)
- YWHAB (tyrosine 3-monooxygenase/tryptophan 5-monooxygenase activation protein beta)
- YWHAE (tyrosine 3-monooxygenase/tryptophan 5-monooxygenase activation protein epsilon)
- YWHAG (tyrosine 3-monooxygenase/tryptophan 5-monooxygenase activation protein gamma)
- YWHAH (tyrosine 3-monooxygenase/tryptophan 5-monooxygenase activation protein eta)
- YWHAQ (tyrosine 3-monooxygenase/tryptophan 5-monooxygenase activation protein theta)
- YWHAZ (tyrosine 3-monooxygenase/tryptophan 5-monooxygenase activation protein zeta)
